None of the above (1) in siblings 20111 100
Homo sapiens, Enrichr library UK Biobank GWAS v1

Set type: genes mapped to variants associated with a trait
Resource: https://www.ukbiobank.ac.uk/tag/gwas/

Genes (9):
ATXN2, CCDC93, EBF1, FGF5, HLA-DQB1, LPA, MSH5, MTHFR, RSPO3
